Organism: Xenopus tropicalis
Source: Alliance of Genome Resources disease annotations
Evidence codes: IEA electronic annotation

Associated genes (16):
- LOC100485637 (myosin-7): implicated via orthology, IEA based on MYH7 (Hsa), Mhc (Dme)
- LOC100493121 (myosin-4): implicated via orthology, IEA based on Mhc (Dme)
- LOC100495065 (myosin-3): implicated via orthology, IEA based on Mhc (Dme)
- LOC100495212 (myosin-4-like): implicated via orthology, IEA based on Mhc (Dme)
- LOC100495802 (myosin-4-like): implicated via orthology, IEA based on Mhc (Dme)
- LOC100495968 (myosin-4): implicated via orthology, IEA based on Mhc (Dme)
- LOC101730386 (myosin-4-like): implicated via orthology, IEA based on Mhc (Dme)
- myh13 (myosin, heavy chain 13, skeletal muscle): implicated via orthology, IEA based on Mhc (Dme)
- myh15 (myosin heavy chain 15): implicated via orthology, IEA based on Mhc (Dme)
- myh2 (myosin, heavy chain 2, skeletal muscle, adult): implicated via orthology, IEA based on Mhc (Dme)
- myh3 (myosin, heavy chain 3, skeletal muscle, embryonic): implicated via orthology, IEA based on Mhc (Dme)
- myh4 (myosin, heavy chain 4, skeletal muscle): implicated via orthology, IEA based on Mhc (Dme)
- myh4l (myosin heavy chain 4 like): implicated via orthology, IEA based on Mhc (Dme)
- myh7b (myosin, heavy chain 7B, cardiac muscle, beta): implicated via orthology, IEA based on Mhc (Dme)
- myh7l (myosin, heavy chain 7, cardiac muscle, beta): implicated via orthology, IEA based on Mhc (Dme)
- myh8 (myosin, heavy chain 8, skeletal muscle, perinatal): implicated via orthology, IEA based on Mhc (Dme)

Disease: autosomal dominant hyaline body myopathy
A hyaline body myopathy that has material basis in heterozygous mutation in MYH7 on 14q11.2.
Identifier: DOID:0111269
Synonyms: autosomal dominant myosin storage congenital myopathy 7A; CMYO7A; CMYP7A; congenital myopathy 7A; MSMA; myopathy with lysis of type I myofibrils
Parent terms: is a autosomal dominant disease; is a scapuloperoneal myopathy; is a hyaline body myopathy
